Organism: Caenorhabditis elegans
Source: WormEnrichr library GO Biological Process AutoRIF Predicted zscore
Set type: genes predicted for the term from their co-expression with genes already linked to it

Genes (200):
F10E7.9 twk-43 twk-17 nep-21 K09E4.4 frm-8 kin-29 ptp-3 sphr-1 gpcp-1 exp-2 arcp-1 cha-1 npr-2 dop-2 jnk-1 unc-77 tmc-1 trp-2 mec-7 rpy-1 egl-19 cpna-5 nrx-1 unc-104
C26D10.6 lge-1 nep-11 unc-64 kcc-2 acy-2 rhgf-1 tmem-132 sto-2 clip-1 pde-1 lgc-56 egl-21 F28E10.1 unc-58 unc-1 aat-5 unc-80 lim-9 T12A7.2 lgc-58 gfrl-1 ptl-1 gpa-7 plc-1
egl-2 snt-4 ptp-1 unc-14 kcnl-1 fmil-1 glr-5 lad-2 tbc-8 ilcr-1 tbc-16 daf-37 sipa-1 qui-1 unc-41 flp-9 ZK265.7 mfsd-6 gbb-2 dyc-1 Y54G2A.26 cab-1 gar-2 kin-1 pitp-1
unc-13 nep-26 rbf-1 Y73F8A.5 tyra-3 tax-6 pghm-1 mpz-1 unc-7 kin-2 nlg-1 npr-18 srsy-2 ckr-2 ZC581.9 DH11.5 syd-1 tag-180 tpa-1 camt-1 dmsr-8 unc-36 sad-1 unc-18 F54G2.1
glc-3 T28D6.4 lgc-39 unc-2 inx-1 gpr-158 sol-1 amt-3 sul-2 rgs-6 madd-4 npr-16 frm-3 cal-4 egl-8 che-12 cdk-14 pde-4 glr-1 apt-9 rab-3 abts-3 ccb-1 mec-18 exc-7
klp-4 unc-25 dop-5 prhg-1 acy-1 seb-3 aex-3 lron-5 rimb-1 trk-1 unc-43 unc-79 flp-1 slo-2 H10E21.5 gbb-1 tom-1 dgk-5 F21D12.3 shw-1 kcnl-3 C03H5.6 clh-2 slo-1 F54E4.3
dmsr-1 dgk-1 lec-3 bug-1 lev-10 nhr-1 K05F1.6 dop-1 sbt-1 W05H12.1 nlp-14 unc-103 Y64G10A.7 shl-1 hif-1 ida-1 jph-1 unc-9 ncx-4 jip-1 cdka-1 frpr-9 cmk-1 cest-19 nca-2
VM106R.1 F32B5.7 mec-1 kvs-3 unc-10 W05F2.7 pdfr-1 nssp-70 olrn-1 mgl-3 K02F2.5 T28D6.5 dyn-1 H11E01.3 twk-2 nrsn-1 scd-2 H01G02.3 shk-1 pll-1 unc-49 nlp-99 ubc-17 marc-5 eat-4

Gene list: regulation of acetylcholine secretion, neurotransmission (GO:0014056)
